# negative regulation of T cell differentiation

Organism: Homo sapiens
Source: Harmonizome dataset GO Biological Process Annotations 2023
Set type: biological process
Association: gene-biological process associations from curated gene annotations
Measurement: association by literature curation

Any process that stops, prevents, or reduces the frequency, rate or extent of T cell differentiation. (Gene Ontology, GO_0045581)

Genes (14):
TNFSF4, IFNA2, CTLA4, FOXJ1, GLI3, IFNB1, IHH, IRF1, ZC3H8, IFNL1, BMP4, MDK, LILRB4, LAG3

Link: http://amigo.geneontology.org/amigo/term/GO_0045581
